Organism: Drosophila melanogaster
Source: FlyEnrichr library GO Biological Process GeneRIF
Set type: genes linked to the term through PubMed papers that mention both

Genes (19):
Abl, Actbeta, ban, BEAF-32, dpn, dpp, E(spl)m8-HLH, Egfr, fzr, gl, gro, hpo, N, nmo, pk, Pph13, Ras85D, rho, ttk

Set: photoreceptor cell fate specification (GO:0043704)
